# embryonic cell

Organism: Pristionchus pacificus
Source: WormBase anatomy annotations

cell that exists in and is part of an embryo.

Genes expressed here (1):
- Ppa-obi-1: WBPaper00045871

Further genes annotated to more specific terms (1):
Ppa-tph-1

Identifier: WBbt:0007028
Parent terms: is a Cell
Child terms with annotated genes: ADFR (1); ADFL (1)
